GO term: protein localization to phagophore assembly site
Species: Danio rerio
Database: Gene Ontology annotations
Description: Any process in which a protein is transported to, or maintained at, the phagophore assembly site (PAS).
Identifier: GO:0034497
Synonyms: protein localisation to phagophore assembly site; protein localization to PAS
Parent terms: is a intracellular protein localization; part of autophagosome assembly
Aspect: biological process
Evidence codes: IBA biological aspect of ancestor; IEA electronic annotation

Genes annotated directly (2):
- atg16l1 (autophagy related 16 like 1): involved in, IEA
- wipi2 (WD repeat domain, phosphoinositide interacting 2): involved in, IBA; IEA

Genes annotated directly: involved in, IBA (5):
atg13, atg9b, pacs2, wdr45, wdr45b
